Organism: Homo sapiens
Source: HumanCyc, ConsensusPathDB

Genes (25):
- ACAT1 (acetyl-CoA acetyltransferase 1)
- ACAT2 (acetyl-CoA acetyltransferase 2)
- CYP51A1 (cytochrome P450 family 51 subfamily A member 1)
- DHCR24 (24-dehydrocholesterol reductase)
- DHCR7 (7-dehydrocholesterol reductase)
- EBP (EBP cholestenol delta-isomerase)
- FDFT1 (farnesyl-diphosphate farnesyltransferase 1)
- FDPS (farnesyl diphosphate synthase)
- GGPS1 (geranylgeranyl diphosphate synthase 1)
- HMGCR (3-hydroxy-3-methylglutaryl-CoA reductase)
- HMGCS1 (3-hydroxy-3-methylglutaryl-CoA synthase 1)
- HMGCS2 (3-hydroxy-3-methylglutaryl-CoA synthase 2)
- HSD17B7 (hydroxysteroid 17-beta dehydrogenase 7)
- IDI1 (isopentenyl-diphosphate delta isomerase 1)
- IDI2 (isopentenyl-diphosphate delta isomerase 2)
- LBR (lamin B receptor)
- LSS (lanosterol synthase)
- MSMO1 (methylsterol monooxygenase 1)
- MVD (mevalonate diphosphate decarboxylase)
- MVK (mevalonate kinase)
- NSDHL (NAD(P) dependent 3-beta-hydroxysteroid dehydrogenase NSDHL)
- PMVK (phosphomevalonate kinase)
- SC5D (sterol-C5-desaturase)
- SQLE (squalene epoxidase)
- TM7SF2 (transmembrane 7 superfamily member 2)

Pathway: superpathway of cholesterol biosynthesis
